Organism: Caenorhabditis elegans
Source: WormEnrichr library GO Biological Process AutoRIF
Set type: genes linked to the term through PubMed papers that mention both

Genes (24):
- alkb-8 (Fe2OG dioxygenase domain-containing protein)
- ced-3 (Cell death protein 3 subunit p17)
- ced-9 (Apoptosis regulator ced-9)
- cep-1 (Transcription factor cep-1)
- daf-16 (Forkhead box protein O)
- daf-2 (Insulin-like receptor subunit beta;Protein kinase domain-containing protein;receptor protein-tyrosine kinase)
- daf-28 (uncharacterized protein)
- efsc-1 (Tr-type G domain-containing protein)
- egl-1 (Programmed cell death activator egl-1)
- F48E8.3 (fumarate reductase (NADH))
- fum-1 (putative fumarate hydratase, mitochondrial)
- gcs-1 (Glutamate--cysteine ligase)
- gsr-1 (Glutathione reductase, mitochondrial)
- hif-1 (Hypoxia-inducible factor 1;PAS domain-containing protein)
- icl-1 (Malate synthase)
- isp-1 (Cytochrome b-c1 complex subunit Rieske, mitochondrial)
- mdh-1 (Malate dehydrogenase, cytoplasmic)
- mev-1 (Succinate dehydrogenase cytochrome b560 subunit, mitochondrial)
- pfk-1.1 (ATP-dependent 6-phosphofructokinase 1)
- sdha-2 (Succinate dehydrogenase)
- sir-2.1 (NAD-dependent protein deacetylase sir-2.1)
- skn-1 (BZIP domain-containing protein;Protein skinhead-1)
- trxr-1 (Thioredoxin reductase 1;thioredoxin-disulfide reductase)
- wht-6 (ABC transporter domain-containing protein)

Set: dicarboxylic acid metabolic process (GO:0043648)
